# drop

Organism: Homo sapiens
Source: Harmonizome dataset GeneRIF Biological Term Annotations
Set type: biological term
Association: gene-biological term associations from literature-supported statements describing functions of genes
Measurement: association by literature curation

Genes (23):
- APEX1 (apurinic/apyrimidinic endodeoxyribonuclease 1)
- ASIC1 (acid sensing ion channel subunit 1)
- CASP3 (caspase 3)
- CASP8 (caspase 8)
- CCNA2 (cyclin A2)
- EBAG9 (estrogen receptor binding site associated antigen 9)
- EZH2 (enhancer of zeste 2 polycomb repressive complex 2 subunit)
- FTO (FTO alpha-ketoglutarate dependent dioxygenase)
- GHRL (ghrelin and obestatin prepropeptide)
- GSN (gelsolin)
- IGF1 (insulin like growth factor 1)
- IL7 (interleukin 7)
- JUNB (JunB proto-oncogene, AP-1 transcription factor subunit)
- LEP (leptin)
- MIR29C (microRNA 29c)
- NOS2 (nitric oxide synthase 2)
- PYY (peptide YY)
- RARRES2 (retinoic acid receptor responder 2)
- TLR4 (toll like receptor 4)
- TNFRSF1A (TNF receptor superfamily member 1A)
- TNFRSF8 (TNF receptor superfamily member 8)
- TOP2A (DNA topoisomerase II alpha)
- VDR (vitamin D receptor)
